Organism: Xenopus tropicalis
Source: Gene Ontology annotations
Aspect: molecular function
Evidence codes: IBA biological aspect of ancestor

Genes annotated directly: enables, IBA (4):
- grm2 (glutamate receptor, metabotropic 2)
- steap3 (STEAP3 metalloreductase)
- steap4 (STEAP4 metalloreductase, gene 1)
- steap4.2 (STEAP4 metalloreductase, gene 2)

GO term: cupric reductase (NADH) activity
Catalysis of the reaction: 2 Cu2+ + NADH = 2 Cu+ + H+ + NAD+.
Identifier: GO:0008823
Parent terms: is a oxidoreductase activity, acting on metal ions, NAD or NADP as acceptor
